Organism: Mus musculus (genes given as human orthologs)
Source: Harmonizome dataset MPO Gene-Phenotype Associations
Set type: phenotype
Association: gene-phenotype associations from phenotyping studies of knockout mice
Measurement: association by various assays depending on phenotype

Genes (31):
- ACSBG1 (acyl-CoA synthetase bubblegum family member 1)
- ADRA1B (adrenoceptor alpha 1B)
- AIRE (autoimmune regulator)
- CDKN1B (cyclin dependent kinase inhibitor 1B)
- CELF1 (CUGBP Elav-like family member 1)
- CSF1 (colony stimulating factor 1)
- CSF1R (colony stimulating factor 1 receptor)
- CYP19A1 (cytochrome P450 family 19 subfamily A member 1)
- FADS2 (fatty acid desaturase 2)
- FSHR (follicle stimulating hormone receptor)
- GAL (galanin and GMAP prepropeptide)
- GHR (growth hormone receptor)
- GSX1 (GS homeobox 1)
- HOXB13 (homeobox B13)
- HTR3A (5-hydroxytryptamine receptor 3A)
- KIF1C (kinesin family member 1C)
- LDHC (lactate dehydrogenase C)
- LGR4 (leucine rich repeat containing G protein-coupled receptor 4)
- LHCGR (luteinizing hormone/choriogonadotropin receptor)
- MEI4 (meiotic double-stranded break formation protein 4)
- NKX2-1 (NK2 homeobox 1)
- NKX3-1 (NK3 homeobox 1)
- NR0B2 (nuclear receptor subfamily 0 group B member 2)
- PLD6 (phospholipase D family member 6)
- SCRIB (scribble planar cell polarity protein)
- SIRT1 (sirtuin 1)
- SLC14A1 (solute carrier family 14 member 1 (Kidd blood group))
- STAT5A (signal transducer and activator of transcription 5A)
- TMPRSS2 (transmembrane serine protease 2)
- TNF (tumor necrosis factor)
- VIP (vasoactive intestinal peptide)

Set: abnormal male reproductive gland physiology
any functional anomaly of any sex gland that is part of the male reproductive system (Mammalian Phenotype Ontology, MP_0013327)
Link: http://www.informatics.jax.org/searches/Phat.cgi?id=MP:0013327
